Organism: Homo sapiens
Source: CellMarker 2.0
Tissue: Undefined
Condition: Acute Myeloid Leukemia

Marker genes (2):
- CXCR4 (C-X-C motif chemokine receptor 4): experiment (PMID 32492433)
- GP9 (glycoprotein IX platelet): experiment (PMID 32492433)

Cell type: Megakaryocyte, Undefined, Acute Myeloid Leukemia
Cell Ontology: CL:0000556
Papers: Acute Myeloid Leukemia iPSCs Reveal a Role for RUNX1 in the Maintenance of Human Leukemia Stem Cells. Cell reports 2020 (PMID 32492433)
